Fibroblasts, Skeletal muscle
Sus scrofa, singleCellBase

Papers: Association Analysis of Single-Cell RNA Sequencing and Proteomics Reveals a Vital Role of Ca 2+ Signaling in the Determination of Skeletal Muscle Development Potential
Tissue: Skeletal muscle

Markers, PMID 32331484 (3):
COL1A1 GSN LPL
